Regulatory T(Treg) cell, Duodenum
Homo sapiens, CellMarker 2.0

Cell Ontology: CL:0000815
Papers: Distinct phenotype of CD4 + T cells driving celiac disease identified in multiple autoimmune conditions. Nature medicine 2019 (PMID 30911136)
Tissue: Duodenum
Condition: normal

Marker genes (1):
- CNGB1 (cyclic nucleotide gated channel subunit beta 1): reported as GARP; experiment (PMID 30911136)
